Organism: Bos taurus
Source: Gene Ontology annotations
Aspect: biological process
Evidence codes: IEA electronic annotation

Genes annotated directly (1):
- GPER1 (G protein-coupled estrogen receptor 1): involved in, IEA

Further genes annotated to more specific terms (79):
A0AAF6ZDH4, ANXA1, ARG1, ARG2, ASCL2, BANK1, BCL6, BMP4, BPI, CBLB, CD200, CD274, CD69, CD84, CEBPB, CLNK, CSK, CTLA4, DAPL1, DLG5, ENPP3, FAM76B, FER, FGL1, FN1,
FOXJ1, FOXP3, FYN, GLI3, GLMN, GPNMB, GRN, IHH, IL10, IL4I1, ILDR2, IRF1, JAK3, LAG3, LAPTM5, LAX1, LDLR, LGALS9, LOC507201, LOC615045, LOXL3, LRFN5, NR1D1, NR1H3, PAG1,
PDCD1, PDCD1LG2, PLA2G2D3, PLA2G5, PRKAR1A, PTPN22, RC3H1, RC3H2, RIPOR2, SCRIB, SDC4, SMAD7, SOCS1, SOCS5, SRC, TBX21, TIGIT, TIPE2, TMEM131L, TNFAIP3, TNFRSF21, TWSG1, TYROBP, UFL1, VSIG4,
VSIR, VTCN1, ZC3H12A, ZC3H8

GO term: negative regulation of leukocyte activation
Any process that stops, prevents, or reduces the frequency, rate, or extent of leukocyte activation.
Identifier: GO:0002695
Synonyms: down regulation of leukocyte activation; down-regulation of leukocyte activation; downregulation of leukocyte activation; negative regulation of immune cell activation; negative regulation of leucocyte activation
Parent terms: is a negative regulation of immune system process; is a regulation of leukocyte activation; is a negative regulation of cell activation
Regulates: negatively regulates leukocyte activation
Child terms with annotated genes: negative regulation of mast cell activation (3); negative regulation of macrophage activation (9); negative regulation of lymphocyte activation (66); negative regulation of monocyte activation (1); negative regulation of neutrophil activation (2)
